# humoral immune response mediated by circulating immunoglobulin (GO:0002455)

Organism: Danio rerio
Source: FishEnrichr library GO Biological Process 2018
Set type: genes annotated to a Gene Ontology biological process

Genes (15):
- si:ch211-180a12
- igic1s1 (immunoglobulin light iota constant 1, s1)
- ighv6-2 (immunoglobulin heavy variable 6-2)
- ighv4-7
- ighv4-5 (immunoglobulin heavy variable 4-5)
- ighd (immunoglobulin heavy constant delta)
- c1qc (complement C1q C chain)
- ighz
- ighv2-1 (immunoglobulin heavy variable 2-1)
- si:ch211-270n8
- ighv4-1 (immunoglobulin heavy variable 4-1)
- c1qb (complement C1q B chain)
- c1qa (complement C1q A chain)
- ighv4-2 (immunoglobulin heavy variable 4-2)
- si:ch211-1a19
